# calpastatin

Organism: Homo sapiens
Source: Harmonizome dataset GeneRIF Biological Term Annotations
Set type: biological term
Association: gene-biological term associations from literature-supported statements describing functions of genes
Measurement: association by literature curation

Genes (14):
- APP (amyloid beta precursor protein)
- BAX (BCL2 associated X, apoptosis regulator)
- CAPN1 (calpain 1)
- CAPN2 (calpain 2)
- CAPNS1 (calpain small subunit 1)
- CASP3 (caspase 3)
- CAST (calpastatin)
- ERBB2 (erb-b2 receptor tyrosine kinase 2)
- HTT (huntingtin)
- IL1A (interleukin 1 alpha)
- IL6 (interleukin 6)
- MYC (MYC proto-oncogene, bHLH transcription factor)
- NFKB1 (nuclear factor kappa B subunit 1)
- STAT5A (signal transducer and activator of transcription 5A)
